Organism: Homo sapiens
Source: Enrichr library Rummagene signatures
Set type: gene sets mined from supplementary tables of open-access papers
Resource: https://rummagene.com/

Labelled up (428):
IGIP, CELSR1, VAC14, MYO5C, ASAP1, LTBP1, TSPAN9, ERMP1, HTR2B, LAMB2, SERINC5, MAP4K4, RUNX1, ANKRD11, GPR137, MAN1A2, CANX, RASSF3, PARD3B, XRCC2, TNFRSF19, ATF6B, BBS9, PLOD3, CXCR4,
ZFYVE26, APH1B, GAS6, SIPA1L3, UHRF2, ZC3H12C, DERL1, MSI2, WSB1, ABHD2, ATXN7L1, JADE2, SEC63, ZNF513, MACIR, ATP2A2, ATP6V0A1, JUN, LBR, RNF19B, NT5DC3, ISG20, HP1BP3, TMEM209, KCNK6,
STIM1, CAMKK2, PDK1, STARD5, CNOT4, ATL2, GGA2, EXOC2, EXTL3, DDX51, GAS1, VKORC1L1, SORBS3, ERI1, MAPK8IP3, ASCC3, AKAP9, TXNDC5, PHF10, NLRP1, SLC30A5, ASPH, CHSY1, SPEN, SLC38A2,
ADCY1, GOLT1B, WDR33, MPPE1, DNMT1, MCF2L, GFPT1, CABLES1, SLC41A2, MDGA1, PFKP, AEBP2, USP24, ULK2, MLPH, SERBP1, SLC16A3, AP1S3, PIK3CD, GSDME, SRRM1, SLC6A17, SCARB1, LPXN, CLPB,
MYO5A, ZNF703, UNC13B, PHYKPL, IGFL3, C1GALT1, ELOVL6, RNF19A, SLC7A5, SP2, OAS2, MCAM, CD44, FHOD3, E2F1, FSCN1, UBAP1L, KRABD3, RCAN1, FZD3, GOLM1, MELK, B4GALT4, NCAPG2, TBC1D14,
PAWR, NEDD4L, CERS6, TP53I13, CDK11B, IGFBP2, BRD2, RIPK4, EAF1, OPN3, MRTFB, APAF1, TYR, SH3BP4, TRMU, CCDC180, PSEN2, BNC2, SMURF1, SLC9A8, PLEKHG3, MIDEAS, PIM2, NRP2, TRIM36,
EMP3, CHAF1A, MID1, DISP1, GCNT2, GAB2, STK32A, VMP1, MTDH, CPEB2, TRPC1, CDC50A, FMN1, HAUS6, SYNE2, INCENP, YIF1B, MOV10, UTRN, GAB4, TRIO, REEP3, RBM15, ARL2BP, PMEL,
SLC9A1, KCNG3, ARL6IP6, PRPF38B, GCH1, TACC3, ZMIZ2, SERAC1, KLHL8, YPEL1, NME3, ST6GALNAC3, PTDSS2, SLC7A1, CDK11A, MPDU1, FBXO41, TMEM39A, SLC2A1, PSAP, CCDC93, TPRA1, SORT1, BACE2, NRSN2,
HHAT, PODXL2, TLCD4, TTYH3, AGPAT3, RAB17, KLHL26, COL18A1, MAST2, ZNRF3, EHBP1, CDS2, CRTC2, UGCG, LRP10, DIP2A, TRIP6, TXN, TYW1B, REPS1, HPSE, BRD1, FADS3, FBRSL1, SLC16A10,
QPCT, ASAH1, GNAL, SLCO4A1, TNFSF9, SLC35F6, EPN2, MMP14, MOCS1, NPC1, TMEM74, MAP1B, LEPR, PATL1, NIPAL3, UCP3, TNRC6B, KCNK5, UNKL, SLC66A1, INTS2, TYW1, ARHGAP27, ST3GAL6, GPRC5A,
CYP27A1, CXADR, LYST, TMEM41B, MX1, LCLAT1, DPF1, THBS2, ST3GAL5, TNRC6A, KIF5B, ERC1, TBCD, FBXL7, CDC42EP3, ADD2, MED15, WNK1, RBPMS, SLC3A2, PLD6, CTR9, STEAP2, PICK1, CDH24,
ATP11B, FLI1, GPATCH8, SCAP, MAP3K6, DCT, TMEM181, PLEKHA5, SPIN4, LPGAT1, P2RX4, LZTS1, IGFL4, LONRF2, PTTG1IP, SCAMP4, ZFYVE28, FLNB, HSPA13, PIM3, SOS1, ERN1, HOOK1, TGFBR3, MAP7,
CHST3, ANLN, CD109, MFSD6, TMEM248, GOLGA4, SLC47A1, STC2, SNX19, EGLN1, PLOD1, TOR1AIP2, L3MBTL1, CLIP4, IGFBP3, SLC35D1, KLHL42, DSP, CLIP1, POMGNT2, FLOT1, MAFK, CACHD1, NHLRC2, PLCB3,
HNRNPH3, POR, POLR1A, SOX13, DLGAP5, INF2, TRIB3, VPS13A, ANKRD10, MAP2K6, MAP3K15, TUBB4A, APOL6, BAZ1B, SLFN11, RILPL1, UBE3A, GIT1, ACTN4, SLFN13, IGF2BP2, TTC7A, GUSB, ARV1, ZNF692,
CD164, SIRPA, MAFG, MAGI3, CENPC, RALGPS2, ITPKB, RELT, KLF14, SLC23A2, ATP6V0A4, SSR1, DGLUCY, SRPK2, MYADM, COL4A4, CLSTN1, ASXL1, ETS1, VAX2, PIGF, SLC47A2, MGAT5, RASGRF1, HERC2,
CELSR2, KIF5C, S100A10, EID3, STX3, POLR2F, NUP205, DEAF1, ZBTB7A, CTSH, TMEM9, TPBGL, SNX10, RNF144B, NEU3, GRB10, FAM3C, KDM6B, TANGO6, TFCP2L1, CCDC88C, HNRNPA3, THUMPD2, TMEM51, ARID1B,
ATP1A1, NEK2, RIF1, RAPGEF1, IGFL2, TMEM131, VANGL1, ARHGAP11A, PLXNC1, LMTK2, TFAP2A, CLCN7, SLC49A4, BIRC3, TLCD2, AIFM2, LMNA, GPR161, GPRC5B, MX2, POLQ, ADM, DNAJB12, CD63, SQSTM1,
LDLRAD3, CDHR3, FOSL1

Gene set: PMC10073109-41467 2023 36967 MOESM4 ESM.xlsx-VENN-up-ChIP
Study: PMC10073109
